Compounds and their targets, DGIdb
Organism: Homo sapiens

YM-244769: SLC8A3 (inhibitor; GuideToPharmacology)
CGP-37157: SLC8B1 (inhibitor; GuideToPharmacology)
HOE-694: SLC9A1 (DTC)
CARIPORIDE: SLC9A1 (DTC)
Zoniporide hydrochloride: SLC9A1 (TTD)
TENAPANOR: SLC9A3 (TTD)
AVE-0657: SLC9A3 (TTD)
AZD1772//RDX5791: SLC9A3 (TTD)
TENAPANOR HYDROCHLORIDE: SLC9A3 (inhibitor; ChEMBL)
SQUALAMINE LACTATE: SLC9A3 (inhibitor; ChEMBL)
SILYBIN B: SLCO1B1 (DTC); SLCO2B1 (DTC)
ELAGOLIX: SLCO1B1 (FDA, PharmGKB); GNRHR (inhibitor; ChEMBL, GuideToPharmacology, TTD, TdgClinicalTrial)
TENIVASTATIN: SLCO1B1 (PharmGKB)
EZETIMIBE / SIMVASTATIN: SLCO1B1 (PharmGKB)
LOVASTATIN ACID: SLCO1B1 (PharmGKB)
ezetimibe / rosuvastatin: SLCO1B1 (PharmGKB); ABCG2 (PharmGKB)
Arsenic compounds: SLCO1B1 (PharmGKB); CBS (PharmGKB)
atazanavir / ritonavir: SLCO1B1 (PharmGKB); CYP3A (PharmGKB); CYP3A5 (PharmGKB)
amlodipine / atorvastatin / perindopril arginine: SLCO1B1 (PharmGKB); G6PD (PharmGKB)
DULAGLUTIDE: SLCO1B1 (PharmGKB); GLP1R (agonist; ChEMBL, TTD, TdgClinicalTrial)
CASPOFUNGIN: SLCO1B1 (PharmGKB); GSC (inhibitor; ChEMBL)
SILIDIANIN: SLCO1B3 (DTC); SLCO2B1 (DTC); SLCO1B1 (DTC)
[3H]CCK-8 (HUMAN, MOUSE, RAT): SLCO1B3 (GuideToPharmacology)
[3H]ESTRADIOL-17β-GLUCURONIDE: SLCO1B3 (GuideToPharmacology); SLCO1B1 (GuideToPharmacology)
[125I]THYROXINE: SLCO1C1 (GuideToPharmacology)
PMID26099857-Compound-WO2011037610Formula(I): SLCO2A1 (TTD)
SILICRISTIN A: SLCO2B1 (DTC)
ISOSILYBIN B: SLCO2B1 (DTC); SLCO1B1 (DTC); SLCO1B3 (DTC)
SIRTRATUMAB VEDOTIN: SLITRK6 (TTD)
GERANIIN: SMAD2 (DTC)
SJ000260249: SMAD3 (DTC)
TCMDC-124640: SMAD3 (DTC)
CETYLPYRIDINIUM: SMAD3 (DTC)
TCMDC-125103: SMAD3 (DTC)
(S,R)-MEFLOQUINE: SMAD3 (DTC)
QUINOXALINE: SMAD3 (DTC)
TETRAPHENYL-UREA: SMAD3 (DTC)
SJ000100732: SMAD3 (DTC)
BISDEMETHOXYCURCUMIN: SMAD3 (DTC); DNMT1 (DTC); SMAD2 (DTC)
TCMDC-125086: SMAD3 (DTC); FEN1 (DTC)
